Organism: Homo sapiens
Source: Gene Ontology annotations
Aspect: molecular function
Evidence codes: IBA biological aspect of ancestor; IDA direct assay; IEA electronic annotation

Genes annotated directly (1):
- SLC17A5 (solute carrier family 17 member 5): enables, IDA PMID:10581036; IBA; IEA

GO term: sialic acid transmembrane transporter activity
Enables the transfer of sialic acid from one side of a membrane to the other.
Identifier: GO:0015136
Parent terms: is a carbohydrate derivative transmembrane transporter activity
Child terms with annotated genes: sialic acid:proton symporter activity (1)
